Organism: Rattus norvegicus
Source: Rat Genome Database disease ontology annotations
Evidence codes: ISO sequence orthology

Genes annotated directly (9):
- Twist1 (twist family bHLH transcription factor 1): ISO from CTD PMID:22155737
- Stat3 (signal transducer and activator of transcription 3): ISO from CTD PMID:22155737
- Alk (ALK receptor tyrosine kinase): ISO PMID:15659732; ISO from CTD PMID:16151469
- Junb (JunB proto-oncogene, AP-1 transcription factor subunit): ISO PMID:12145210
- Tnfrsf8 (TNF receptor superfamily member 8): ISO from CTD PMID:10908157
- Npm1 (nucleophosmin 1): ISO PMID:15659732
- Hsp90aa1 (heat shock protein 90 alpha family class A member 1): ISO from CTD PMID:17157164
- Rela (RELA proto-oncogene, NF-kB subunit): ISO from CTD PMID:17261581
- Irf4 (interferon regulatory factor 4): ISO PMID:18987657

Disease: anaplastic large cell lymphoma
A non-Hodgkin lymphoma involving aberrant T-cells.
Identifier: DOID:0050744
Synonyms: anaplastic large-cell lymphomas; CD30+ Anaplastic Large Cell Lymphoma; CD30 Positive Anaplastic Large Cell Lymphoma; Ki 1 Lymphoma; Ki-1 Lymphomas; Lymphoma, Large-Cell, Ki-1
Parent terms: is a T-cell non-Hodgkin lymphoma
